# Dmrt1 (doublesex and mab-3 related transcription factor 1)

Organism: Mus musculus
Source: TransmiR v3, ChIP-seq

Level 1: binding at a predicted promoter (58):
- mmu-let-7a-1
- mmu-let-7a-2
- mmu-let-7f-1
- mmu-let-7g
- mmu-mir-100
- mmu-mir-101c
- mmu-mir-12187
- mmu-mir-12201
- mmu-mir-125b-1
- mmu-mir-1898
- mmu-mir-1931
- mmu-mir-1945
- mmu-mir-1970b
- mmu-mir-202
- mmu-mir-203
- mmu-mir-28a
- mmu-mir-3058
- mmu-mir-3075
- mmu-mir-3094
- mmu-mir-326
- mmu-mir-342
- mmu-mir-378b
- mmu-mir-489
- mmu-mir-5101
- mmu-mir-5114
- mmu-mir-5119
- mmu-mir-5123
- mmu-mir-5127
- mmu-mir-5134
- mmu-mir-6236
- mmu-mir-6335
- mmu-mir-6419
- mmu-mir-653
- mmu-mir-678
- mmu-mir-6927
- mmu-mir-6940
- mmu-mir-6965
- mmu-mir-6973a
- mmu-mir-6975
- mmu-mir-6977
- mmu-mir-6999
- mmu-mir-7004
- mmu-mir-701
- mmu-mir-7023
- mmu-mir-7046
- mmu-mir-7116
- mmu-mir-7118
- mmu-mir-7224
- mmu-mir-7578
- mmu-mir-7651
- mmu-mir-7659
- mmu-mir-7666
- mmu-mir-7669
- mmu-mir-7671
- mmu-mir-7686
- mmu-mir-8094
- mmu-mir-8108
- mmu-mir-8115

Level 2: binding at a promoter supported by high-throughput data (32):
- mmu-let-7f-2
- mmu-mir-26b
- mmu-mir-301a
- mmu-mir-30c-1
- mmu-mir-30e
- mmu-mir-3113
- mmu-mir-5133
- mmu-mir-5621
- mmu-mir-6368
- mmu-mir-6418
- mmu-mir-677
- mmu-mir-6898
- mmu-mir-6905
- mmu-mir-6952
- mmu-mir-6966
- mmu-mir-6967-2
- mmu-mir-6976
- mmu-mir-6984
- mmu-mir-7036a
- mmu-mir-7052
- mmu-mir-7073
- mmu-mir-709
- mmu-mir-7090
- mmu-mir-719
- mmu-mir-7237
- mmu-mir-7648
- mmu-mir-7652
- mmu-mir-7656
- mmu-mir-7672
- mmu-mir-7a-1
- mmu-mir-872
- mmu-mir-98
